# abnormal facial muscle morphology

Organism: Mus musculus
Source: Mouse Genome Informatics, Mammalian Phenotype annotations of single-gene genotypes

any structural anomaly of any of the striated skeletal muscles innervated by the facial nerve (cranial nerve VII) that, among other things, control facial expression; facial muscles are derived from the second branchial/pharyngeal arch

Genes whose perturbation gives this phenotype (1):
- Pitx2 (paired-like homeodomain transcription factor 2): Pitx2<tm1Rsd>/Pitx2<tm1Rsd> PMID:10499586

Further genes annotated to more specific terms (15):
Acta1 Csf1 Dlx5 Ednra Gsc Hoxa2 Hoxb1 Hoxb2 Ighmbp2 Morc2a Pak1ip1 Tbx1 Tgfa Tmem106b Vps54

Identifier: MP:0030039
Synonyms: abnormal facial musculature morphology
Parent terms: is a abnormal skeletal muscle morphology; is a abnormal facial morphology
Child terms with annotated genes: abnormal masticatory muscle morphology (9); absent facial muscle (2); facial muscle atrophy (3); facial muscle degeneration (1); abnormal buccinator muscle morphology (1); abnormal depressor anguli oris muscle morphology (1); abnormal stapedius muscle morphology (1); abnormal eyelid muscle morphology (2); abnormal zygomaticus muscle morphology (1); facial muscle hypoplasia (1); abnormal levator nasolabialis muscle morphology (2)
